# PD179513

Organism: Homo sapiens
Source: Probes & Drugs

Targets (4):
- NOS1 (nitric oxide synthase 1): biochemical pActivity 5.3
- RORC (RAR related orphan receptor C): biochemical pActivity 4.95
- NOS2 (nitric oxide synthase 2): biochemical pActivity 4.3
- NOS3 (nitric oxide synthase 3): biochemical pActivity 4.05
